Abnormal Visceral Yolk Sac Morphology (MP:0001718)
Mus musculus, Enrichr library KOMP2 Mouse Phenotypes 2022

Set type: genes associated with a phenotype
Resource: https://www.mousephenotype.org/

Genes (24):
Nsmce2, Rb1cc1, Nog, Got2, Alg10, Glmn, Opa1, Vcan, Pigq, Ndufs7, Rad9a, Uggt1, Faf2, Eng, Tbx20, Nr6a1, Mtap, Gxylt1, Phgdh, Psmg1, Ift52, Gna13, Nkapd1, Vps54
